photoreceptor layer inner segment
Mus musculus, Alliance of Genome Resources curated wild-type expression

Identifier: EMAPA:35687
Parent terms: part of photoreceptor layer
Aspect: anatomical structure

Genes expressed here (32):
- Clrn1 (clarin 1): (TS28, immunohistochemistry) PMID:19539019
- Hspa8 (heat shock protein family A (Hsp70) member 8): (TS28, RNA in situ) PMID:8974842
- Pcdhb22 (protocadherin beta 22): (TS28, immunohistochemistry) PMID:18279309
- Cacna1d (calcium channel, voltage-dependent, L type, alpha 1D subunit): (TS28, RNA in situ) PMID:19959638
- Pcdhb16 (protocadherin beta 16): (TS28, immunohistochemistry) PMID:18279309
- Myh9 (myosin, heavy polypeptide 9, non-muscle): (TS28, immunohistochemistry) PMID:8089273
- Ppfia2 (protein tyrosine phosphatase, receptor type, f polypeptide (PTPRF), interacting protein (liprin), alpha 2): (TS28, immunohistochemistry) PMID:21618221
- Supv3l1 (suppressor of var1, 3-like 1 (S. cerevisiae)): (TS28, knock-in reporter) PMID:19937380
- Spata7 (spermatogenesis associated 7): (TS28, RNA in situ) PMID:19268277; (TS28, immunohistochemistry) PMID:19268277
- Bsg (basigin): (TS28, immunohistochemistry) PMID:15037112
- Hsp90aa1 (heat shock protein 90, alpha (cytosolic), class A member 1): (TS28, RNA in situ) PMID:8974842
- Opa3 (optic atrophy 3): (TS28, immunohistochemistry) PMID:21613372
- Ahi1 (Abelson helper integration site 1): (TS28, immunohistochemistry) PMID:20592197
- Scaper (S phase cyclin A-associated protein in the ER): (TS28, immunohistochemistry) PMID:28794130
- Myh10 (myosin, heavy polypeptide 10, non-muscle): (TS28, immunohistochemistry) PMID:8089273
- Arr3 (arrestin 3, retinal): (TS28, immunohistochemistry) PMID:31048900
- Crocc (ciliary rootlet coiled-coil, rootletin): (TS28, immunohistochemistry) PMID:12427867
- Golga2 (golgin A2): (TS28, immunohistochemistry) PMID:23386608
- Slc16a1 (solute carrier family 16 (monocarboxylic acid transporters), member 1): (TS28, immunohistochemistry) PMID:15037112
- Rhbdd2 (rhomboid domain containing 2): (TS28, RNA in situ) PMID:23386608; (TS28, immunohistochemistry) PMID:23386608
- Rho (rhodopsin): (TS28, immunohistochemistry) PMID:31048900; (TS28, immunohistochemistry) PMID:28288836
- Cds1 (CDP-diacylglycerol synthase 1): (TS28, RNA in situ) PMID:9889000; (TS28, RNA in situ) PMID:16023307
- Elovl4 (ELOVL fatty acid elongase 4): (TS28, RNA in situ) PMID:12847421
- Klc3 (kinesin light chain 3): (TS28, immunohistochemistry) PMID:12427867
- Tfam (transcription factor A, mitochondrial): (TS28, immunohistochemistry) PMID:30333037
- Islr (immunoglobulin superfamily containing leucine-rich repeat): (TS28, RNA in situ) PMID:10512678
- Gpsm2 (G-protein signalling modulator 2 (AGS3-like, C. elegans)): (TS28, immunohistochemistry) PMID:19122831; (TS28, RNA in situ) PMID:19122831
- Otx2 (orthodenticle homeobox 2): (TS28, knock-in reporter) PMID:17980036
- Ppfia1 (protein tyrosine phosphatase, receptor type, f polypeptide (PTPRF), interacting protein (liprin), alpha 1): (TS28, immunohistochemistry) PMID:21618221
- Cep164 (centrosomal protein 164): (TS28, knock-in reporter) PMID:31990917
- Rdh11 (retinol dehydrogenase 11): (TS28, RNA in situ) PMID:18326732
- Cerkl (ceramide kinase-like): (TS28, immunohistochemistry) PMID:23142158
